ZNF808 (zinc finger protein 808)
Homo sapiens, ChEA3 tissue library, all tissues

Content: genes co-expressed with the factor in samples of this tissue

Co-expressed genes (300):
RP11-315D13.1, PARP8, SLC22A13, PLCE1, MPV17L, POU5F2, MDM4, SPG11, SMG1P1, TMEM236, HELB, AKAP13, ATM, AGO3, TRBV21-1, GAB3, PHC3, VPS13C, ZC3HAV1, USP4, APOL4, ZNF417, GVINP1, SMG1, N4BP2L2,
ATP9B, ZNF442, ZNF124, RP11-586D19.1, ACOT11, ZBTB37, TIGD1, RP11-177C12.1, VPS13B, PAIP1P1, WDPCP, ZNF600, HCAR1, SMG1P3, ATF2, FRK, MBD5, ZNF814, CENPC, RPAP2, ZNF37A, FAM228B, MGA, REL, TPM3P9,
RNF125, CREBRF, CHD2, AP4S1, ALPK1, ZNF525, HAPSTR1, XAF1, TET2, SULT1B1, CFLAR, ANKRD44, AP000769.1, ZNF543, MCF2L2, SP100, TMEM182, CYB5R5, ZNF347, ZNF780B, ARL11, KRT18P5, KMT2A, ZNF8, RP11-307A17.2,
RP11-54I5.1, TAS2R46, SFT2D2, DDHD1, RP11-44F14.1, B4GALNT2, KIAA1328, ZNF519, CTD-2206N4.4, NUGGC, INTU, DDX50P1, SYNE2, HERC1, ASPA, TMEM213, RP11-266L9.1, RP11-62H7.2, ZNF891, RPS6KA5, UTRN, AC007256.5, RICTOR, ZNF587, ZNF101,
CH17-472G23.2, FRYL, ZC3H6, ZNF382, MCEE, BIRC6, GPALPP1, C2orf81, USHBP1, RTN4R, ADAMTSL3, CCDC122, TMEM212, AL135791.1, CFAP97D1, GTF2IP7, SNRPGP5, FAM241A, WHAMMP3, FDPSP7, SKA1, AGBL4, RGPD5, TAOK1, RP11-252A24.2,
XXBAC-BPG181B23.6, TCF23, ZNF761, USP37, BLTP1, RP11-484L7.2, SHPRH, CENPL, VWA5B1, HTN3, SLFN12L, DOCK8, CCDC125, AKR1B15, SLC60A2, STAM2, SYNRG, LHFPL5, MIPOL1, TCAF2, RPL7P42, PDS5B, F2RL3, SCAND2P, ASB3,
ZNF793, ZNF154, CEACAM22P, LDHAL6CP, ANKRD36BP2, INTS6, PRORY, EPC1, KLRB1, BLOC1S6, CEP43, FSIP2, RRN3P1, AP006285.1, AP006285.2, POLR2J3, MACF1, SMG1P4, LLPH, CHORDC1, PTGR2, P2RY10, UVSSA, LNPEP, XRCC2,
TRAPPC13P1, ZNF483, ZNF665, ZNF99, ZNF850, GABPB2, FTO, LYRM7, GLB1L3, ELF2, PHIP, RESF1, NCMAP, PKD1L2, DLEU1, AFG2A, C2orf92, SPDYE16, DCAF16, SPATA6L, LRIG2, PDE6A, RP11-153M7.3, CFAP69, CLN5,
RP5-1000K24.2, FAM221A, ZBTB25, CCDC66, ZNF486, IL7R, MED15P9, USP15, SACK1F, HEMK1, ZNF839, ASTN2, ZNF460, CTC-287O8.1, AC005176.2, GK5, P2RX5-TAX1BP3, MTRFR, ARHGAP15, ZNF791, ZNF195, RBBP5, CTD-2245F17.3, ZNF709, ASH1L,
CARINH, GSTO2, SYDE2, PCDHA4, PDXDC2P, USP6NL, RP11-252I14.2, PTPRC, TRIM73, IL12RB1, CSPG4P12, HLA-L, HTN1, HELZ, RP11-705C15.2, KMT2C, TRMT10B, GPCPD1, NOTCH2NLA, DMXL1, SMCHD1, ALG10B, ZNF37BP, PDK1, IZUMO2,
FOXL2NB, CHST12, ZNF546, CFAP92, INO80C, TCEANC2, KMT2E, CYB5R4, TPM3P6, MPHOSPH9, SLC25A16, BCLAF1P2, KNTC1, MYLK3, CATSPERB, OLA1P3, CCDC30, ADGRF1, RP11-2I17.1, TIMM23B, AC073065.3, ZNF780A, TP53AIP1, USP3, ZNF280D,
ZNF430, POTEC, TMEM45A, VEZT, RPL7P17, RP3-405J10.2, KRT18P48, WTIP, TAF8, CRACR2A, ARID1B, LINC00674, ZNF431, SLC36A2, RNF111, ZDHHC15, AQR, C5AR2, JMJD1C, ZNF445, ZNF26, MED13, ZNF264, MTCYBP14, SYNE3
